oxanine DNA N-glycosylase activity
Schizosaccharomyces pombe, Gene Ontology annotations

DNA N-glycosylase activity acting on deaminated guanine where the resulting base (oxanine) is generated by NO- or HNO2-induced nitrosative deamination.

Identifier: GO:0097509
Parent terms: is a deaminated base DNA N-glycosylase activity
Aspect: molecular function
Evidence codes: IDA direct assay

Genes annotated directly (1):
- thp1 (uracil DNA N-glycosylase Thp1): enables, IDA PMID:18789404
